Organism: Homo sapiens
Source: KEA3, mentha library
Content: binding partners from mentha

Interacting proteins (5):
- GABARAPL2 (GABA type A receptor associated protein like 2)
- DLST (dihydrolipoamide S-succinyltransferase)
- HEATR1 (HEAT repeat containing 1)
- TTBK2 (tau tubulin kinase 2)
- NUP205 (nucleoporin 205)

Kinase: TTBK1 (tau tubulin kinase 1)
